# tRNA-dihydrouridine20 synthase activity

Organism: Xenopus tropicalis
Source: Gene Ontology annotations
Aspect: molecular function
Evidence codes: IEA electronic annotation

Catalysis of the reaction: a 5,6-dihydrouracil20 in tRNA + NAD(P) = H+ + a uracil20 in tRNA + NAD(P)H.

Genes annotated directly (1):
- dus2 (dihydrouridine synthase 2): enables, IEA

Identifier: GO:0102264
Parent terms: is a tRNA dihydrouridine synthase activity
